familial hemiplegic migraine 3
Xenopus tropicalis, Alliance of Genome Resources disease annotations

A familial hemiplegic migraine that has material basis in heterozygous mutation in SCN1A on 2q24.3.

Identifier: DOID:0111183
Synonyms: familial hemiplegic migraine, type 3; FHM3; MHP3
Parent terms: is a familial hemiplegic migraine
Evidence codes: IEA electronic annotation

Associated genes (1):
- scn1a (sodium channel, voltage gated, type I alpha subunit): implicated via orthology, IEA based on SCN1A (Hsa)
